Organism: Mus musculus
Source: Alliance of Genome Resources disease annotations
Evidence codes: IEA electronic annotation

Associated genes (1):
- Gpt2 (glutamic pyruvate transaminase (alanine aminotransferase) 2): implicated via orthology, IEA based on GPT2 (Hsa)

Disease: neurodevelopmental disorder with spastic paraplegia and microcephaly
An amino acid metabolic disorder characterized delayed psychomotor development with delayed walking, moderately to severely impaired intellectual development, and poor or absent speech that has material basis in homozygous or compound heterozygous mutation in the GPT2 gene on chromosome 16q11.2. Postnatal microcephaly and spastic paraplegia are also common.
Identifier: DOID:0070542
Synonyms: autosomal recessive mental retardation 49; glutamate pyruvate transaminase 2 deficiency; GPT2 deficiency; GPT2-RELATED CONDITION; GPT2-RELATED NEURODEVELOPMENTAL DISORDER; MRT49
Parent terms: is a autosomal recessive intellectual developmental disorder; is a amino acid metabolic disorder
